# liver cirrhosis, biliary

Organism: Homo sapiens
Source: Harmonizome dataset GAD Gene-Disease Associations
Set type: disease
Association: gene-disease associations curated from genetic association studies
Measurement: genetic association by data aggregation from genome-wide association and other genetic association studies

Genes (24):
- ABCB4 (ATP binding cassette subfamily B member 4)
- CLEC16A (C-type lectin domain containing 16A)
- CTLA4 (cytotoxic T-lymphocyte associated protein 4)
- ELMO1 (engulfment and cell motility 1)
- FBXL20 (F-box and leucine rich repeat protein 20)
- HLA-B (major histocompatibility complex, class I, B)
- HLA-DQB1 (major histocompatibility complex, class II, DQ beta 1)
- HLA-DRB1 (major histocompatibility complex, class II, DR beta 1)
- IKZF3 (IKAROS family zinc finger 3)
- IL12A (interleukin 12A)
- IL12RB2 (interleukin 12 receptor subunit beta 2)
- KRT18 (keratin 18)
- KRT19 (keratin 19)
- KRT8 (keratin 8)
- NAB1 (NGFI-A binding protein 1)
- PLCL2 (phospholipase C like 2)
- RAD51B (RAD51 paralog B)
- RPS6KA4 (ribosomal protein S6 kinase A4)
- SLC4A2 (solute carrier family 4 member 2)
- SPIB (Spi-B transcription factor)
- TIMMDC1 (translocase of inner mitochondrial membrane domain containing 1)
- TNF (tumor necrosis factor)
- TNFRSF1A (TNF receptor superfamily member 1A)
- TNPO3 (transportin 3)
